# exocytic vesicle

Organism: Macaca mulatta
Source: Gene Ontology annotations
Aspect: cellular component
Evidence codes: IBA biological aspect of ancestor; IEA electronic annotation; ISS sequence or structural similarity

A transport vesicle that mediates transport from an intracellular compartment to the plasma membrane, and fuses with the plasma membrane to release various cargo molecules, such as proteins or hormones, by exocytosis.

Genes annotated directly (2):
- DPYSL3 (dihydropyrimidinase like 3): colocalizes with, ISS
- UNC13D (unc-13 homolog D): is active in, IBA | located in, IEA

Genes annotated directly: located in, IEA (5):
- IGF1 (insulin like growth factor 1)
- MYH10 (myosin heavy chain 10)
- MYH9 (myosin heavy chain 9)
- NKD2 (NKD inhibitor of WNT signaling pathway 2)
- RAB10 (RAB10, member RAS oncogene family)

Genes annotated directly: is active in, IBA (20):
RAB27B, SYT1, SYT10, SYT11, SYT12, SYT13, SYT15, SYT17, SYT2, SYT3, SYT4, SYT5, SYT6, SYT8, SYT9, SYTL1, SYTL2, SYTL3, SYTL5, TSPAN6

Further genes annotated to more specific terms (146):
- SYNGR3 (synaptogyrin 3)
- SLC17A5 (solute carrier family 17 member 5)
- UBE3A (ubiquitin protein ligase E3A)
- GIPC1 (GIPC PDZ domain containing family member 1)
- SV2C (synaptic vesicle glycoprotein 2C)
- SLC5A7 (solute carrier family 5 member 7)
- AP2M1 (adaptor related protein complex 2 subunit mu 1)
- ATP6V1G2 (ATPase H+ transporting V1 subunit G2)
- OTOF (otoferlin)
- SLC30A3 (solute carrier family 30 member 3)
- RABAC1 (Rab acceptor 1)
- SYP (synaptophysin)
- AP1B1 (adaptor related protein complex 1 subunit beta 1)
- RAB3D (RAB3D, member RAS oncogene family)
- LAMP5 (lysosomal associated membrane protein family member 5)
- PRRT1 (proline rich transmembrane protein 1)
- TH (tyrosine hydroxylase)
- A0A1D5QE29
- LOC107000847 (V-type proton ATPase subunit F)
- BORCS5 (BLOC-1 related complex subunit 5)
- RPH3A (rabphilin 3A)
- SNCA (synuclein alpha)
- PTPRS (protein tyrosine phosphatase receptor type S)
- ATP6V1B2 (ATPase H+ transporting V1 subunit B2)
- TRIM9 (tripartite motif containing 9)
- ATP6AP2 (ATPase H+ transporting accessory protein 2)
- ZNRF1 (zinc and ring finger 1)
- SYNPR (synaptoporin)
- PRRT2 (proline rich transmembrane protein 2)
- GPR151 (G protein-coupled receptor 151)
- SYNGR1 (synaptogyrin 1)
- STX1B (syntaxin 1B)
- STX10 (syntaxin 10)
- STX7 (syntaxin 7)
- CLTA (clathrin light chain A)
- PICK1 (protein interacting with PRKCA 1)
- ATM (ATM serine/threonine kinase)
- LOC114677611 (V-type proton ATPase 16 kDa proteolipid subunit c pseudogene)
- ATP6V1G1 (ATPase H+ transporting V1 subunit G1)
- SLC35F1 (solute carrier family 35 member F1)
- SYN3 (synapsin III)
- DLG2 (discs large MAGUK scaffold protein 2)
- UNC13B (unc-13 homolog B)
- SLC17A7 (solute carrier family 17 member 7)
- SYN1 (synapsin I)
- SLC35D3 (solute carrier family 35 member D3)
- SLC35G2 (solute carrier family 35 member G2)
- SYN2 (synapsin II)
- DOC2A (double C2 domain alpha)
- TBC1D10B (TBC1 domain family member 10B)
- CADM1 (cell adhesion molecule 1)
- RAB5A (RAB5A, member RAS oncogene family)
- SLC18A1 (solute carrier family 18 member A1)
- DNM1L (dynamin 1 like)
- SEPTIN4 (septin 4)
- AMPH (amphiphysin)
- NTF3 (neurotrophin 3)
- UNC13A (unc-13 homolog A)
- PHF24 (PHD finger protein 24)
- DMXL2 (Dmx like 2)
- SLC32A1 (solute carrier family 32 member 1)
- SLC18A3 (solute carrier family 18 member A3)
- SLC17A6 (solute carrier family 17 member 6)
- STON2 (stonin 2)
- TAFA4 (TAFA chemokine like family member 4)
- ATP6V1F (ATPase H+ transporting V1 subunit F)
- TRAPPC4 (trafficking protein particle complex subunit 4)
- RAB3B (RAB3B, member RAS oncogene family)
- SYPL2 (synaptophysin like 2)
- RAB3A (RAB3A, member RAS oncogene family)
- TMEM230 (transmembrane protein 230)
- MT3 (metallothionein 3)
- RAB3C (RAB3C, member RAS oncogene family)
- RAC1 (Rac family small GTPase 1)
- SLC6A17 (solute carrier family 6 member 17)
- CDK16 (cyclin dependent kinase 16)
- ATP6V1G3 (ATPase H+ transporting V1 subunit G3)
- SVOP (SV2 related protein)
- PARK7 (Parkinsonism associated deglycase)
- ATP6V1C1 (ATPase H+ transporting V1 subunit C1)
- PICALM (phosphatidylinositol binding clathrin assembly protein)
- CLCN3 (chloride voltage-gated channel 3)
- CPLX3 (complexin 3)
- SLC17A8 (solute carrier family 17 member 8)
- SV2B (synaptic vesicle glycoprotein 2B)
- BIN1 (bridging integrator 1)
- SLC9B2 (solute carrier family 9 member B2)
- DGKI (diacylglycerol kinase iota)
- TMEM163 (transmembrane protein 163)
- SLC18B1 (solute carrier family 18 member B1)
- RAB26 (RAB26, member RAS oncogene family)
- ATP6V0A1 (ATPase H+ transporting V0 subunit a1)
- ANP32E (acidic nuclear phosphoprotein 32 family member E)
- CLTB (clathrin light chain B)
- DNAJC5 (DnaJ heat shock protein family (Hsp40) member C5)
- CLN3 (CLN3 lysosomal/endosomal transmembrane protein, battenin)
- NCSTN (nicastrin)
- DLG4 (discs large MAGUK scaffold protein 4)
- SNAP25 (synaptosome associated protein 25)
- UNC13C (unc-13 homolog C)
- COPS5 (COP9 signalosome subunit 5)
- TMED9 (transmembrane p24 trafficking protein 9)
- ATP2B1 (ATPase plasma membrane Ca2+ transporting 1)
- TPRG1L (tumor protein p63 regulated 1 like)
- SYT7 (synaptotagmin 7)
- SNAPIN (SNAP associated protein)
- MCTP2 (multiple C2 and transmembrane domain containing 2)
- A0A5F7ZJN7
- SEPTIN5 (septin 5)
- DTNBP1 (dystrobrevin binding protein 1)
- PHAF1 (phagosome assembly factor 1)
- BLOC1S6 (biogenesis of lysosomal organelles complex 1 subunit 6)
- SEMA4C (semaphorin 4C)
- NDEL1 (nudE neurodevelopment protein 1 like 1)
- KIRREL3 (kirre like nephrin family adhesion molecule 3)
- SYPL1 (synaptophysin like 1)
- SCAMP1 (secretory carrier membrane protein 1)
- PPT1 (palmitoyl-protein thioesterase 1)
- SYNGR2 (synaptogyrin 2)
- MCTP1 (multiple C2 and transmembrane domain containing 1)
- RAB6A (RAB6A, member RAS oncogene family)
- ROGDI (rogdi atypical leucine zipper)
- GABRA2 (gamma-aminobutyric acid type A receptor subunit alpha2)
- BDNF (brain derived neurotrophic factor)
- GRIN2A (glutamate ionotropic receptor NMDA type subunit 2A)
- ICA1 (islet cell autoantigen 1)
- SEPTIN6 (septin 6)
- SNAP91 (synaptosome associated protein 91)
- COPS4 (COP9 signalosome subunit 4)
- SCAMP5 (secretory carrier membrane protein 5)
- BCL2L1 (BCL2 like 1)
- SYNDIG1 (synapse differentiation inducing 1)
- STX6 (syntaxin 6)
- VAMP2 (vesicle associated membrane protein 2)
- RNF112 (ring finger protein 112)
- NTF4 (neurotrophin 4)
- ATP6V0C (ATPase H+ transporting V0 subunit c)
- STX1A (syntaxin 1A)
- MME (membrane metalloendopeptidase)
- EPHX4 (epoxide hydrolase 4)
- SLC18A2 (solute carrier family 18 member A2)
- SV2A (synaptic vesicle glycoprotein 2A)
- LRRK2 (leucine rich repeat kinase 2)
- LOC703257
- SYNGR4 (synaptogyrin 4)
- LGI3 (leucine rich repeat LGI family member 3)

Identifier: GO:0070382
Synonyms: exocytic constitutive secretory pathway transport vesicle; exocytotic vesicle
Parent terms: is a transport vesicle; is a secretory vesicle
Child terms with annotated genes: synaptic vesicle (152); endosome to plasma membrane transport vesicle (2); exocytic vesicle membrane (97)
